# congenital fibrosis of the extraocular muscles 3A

Organism: Homo sapiens
Source: Alliance of Genome Resources disease annotations
Evidence codes: IAGP association of genotype and phenotype

A congenital fibrosis of the extraocular muscles that is characterized by a variable phenotype where individuals may not have bilateral involvement, may be able to raise the eyes above midline, or may not have blepharoptosis and that has material basis in heterozygous mutation in the TUBB3 gene on chromosome 16q24.

Associated genes (1):
- TUBB3 (tubulin beta 3 class III): implicated, IAGP

Identifier: DOID:0081017
Synonyms: CFEOM3A; congenital fibrosis of extraocular muscles 3A, with or without extraocular involvement; FEOM3 LOCUS
Parent terms: is a autosomal dominant disease; is a congenital fibrosis of the extraocular muscles; is a Hereditary Eye Diseases
